Dystonia, Diurnal
Homo sapiens, DisGeNET, curated associations

UMLS: C0393610
Class: Sign or Symptom

Associated genes (17):
- GCH1 (GTP cyclohydrolase 1): score 0.32; CTD; 1 papers
- TH (tyrosine hydroxylase): score 0.32; CTD; 1 papers
- ACTB (actin beta): score 0.30; CTD; 1 papers
- ATP1A3 (ATPase Na+/K+ transporting subunit alpha 3): score 0.30; CTD; 1 papers
- CHRNA4 (cholinergic receptor nicotinic alpha 4 subunit): score 0.30; CTD; 1 papers
- COL6A3 (collagen type VI alpha 3 chain): score 0.30; CTD; 0 papers
- CYP2D6 (cytochrome P450 family 2 subfamily D member 6 (gene/pseudogene)): score 0.30; CTD; 1 papers
- TOR1A (torsin family 1 member A): score 0.30; CTD; 3 papers
- GNAL (G protein subunit alpha L): score 0.30; CTD; 1 papers
- SCP2 (sterol carrier protein 2): score 0.30; CTD; 1 papers
- PRKRA (protein activator of interferon induced protein kinase EIF2AK2): score 0.30; CTD; 0 papers
- KMT2B (lysine methyltransferase 2B): score 0.30; CTD; 1 papers
- CIZ1 (CDKN1A interacting zinc finger protein 1): score 0.30; CTD; 1 papers
- THAP1 (THAP domain containing 1): score 0.30; CTD; 1 papers
- SLC30A10 (solute carrier family 30 member 10): score 0.30; CTD; 1 papers
- ANO3 (anoctamin 3): score 0.30; CTD; 0 papers
- SERAC1 (serine active site containing 1): score 0.30; CTD; 1 papers
